Gene list: fatty-acyl-CoA metabolic process
Species: Homo sapiens
Database: Harmonizome dataset GO Biological Process Annotations 2025
Description: The chemical reactions and pathways involving a fatty-acyl-CoA, any derivative of coenzyme A in which the sulfhydryl group is in thiolester linkage with a fatty-acyl group. (Gene Ontology, GO_0035337)
Link: http://amigo.geneontology.org/amigo/term/GO:0035337
Set type: biological process
Association: gene-biological process associations from curated gene annotations
Measurement: association by literature curation

Genes (20):
- NUDT19 (nudix hydrolase 19)
- CBR4 (carbonyl reductase 4)
- ACSL4 (acyl-CoA synthetase long chain family member 4)
- HSD17B4 (hydroxysteroid 17-beta dehydrogenase 4)
- ACSL3 (acyl-CoA synthetase long chain family member 3)
- ACSM2A (acyl-CoA synthetase medium chain family member 2A)
- ACACA (acetyl-CoA carboxylase alpha)
- HTD2 (hydroxyacyl-thioester dehydratase type 2)
- NUDT7 (nudix hydrolase 7)
- PPT2 (palmitoyl-protein thioesterase 2)
- FAR2 (fatty acyl-CoA reductase 2)
- THEM5 (thioesterase superfamily member 5)
- GCDH (glutaryl-CoA dehydrogenase)
- PPT1 (palmitoyl-protein thioesterase 1)
- FITM2 (fat storage inducing transmembrane protein 2)
- FAR1 (fatty acyl-CoA reductase 1)
- DGAT1 (diacylglycerol O-acyltransferase 1)
- SLC27A2 (solute carrier family 27 member 2)
- FASN (fatty acid synthase)
- DGAT2 (diacylglycerol O-acyltransferase 2)
